Organism: Sus scrofa
Source: Gene Ontology annotations
Aspect: cellular component
Evidence codes: IEA electronic annotation

Genes annotated directly (1):
- SLBP: part of, IEA

GO term: histone mRNA stem-loop binding complex
A protein-containing complex composed of a stem-loop binding protein (in most species SLBP) and its interacting partner (SLIP1 or MIF4GD in most species) that binds to the histone mRNA (hmRNA) 3-prime-stem-loop structure. Facilitates hmRNA translation initiation and may also be involved in its processing and nuclear export.
Identifier: GO:0062073
Parent terms: is a protein-containing complex; part of cytoplasm
